Organism: Homo sapiens
Source: Enrichr library ARCHS4 TFs Coexp
Set type: genes whose expression correlates most with the named gene across public RNA-seq samples
Resource: http://amp.pharm.mssm.edu/archs4

Genes (299):
PDZD7, RPL31P11, HTATSF1P1, PAX5, RPS6KA6, SLITRK4, RP11-292B8.2, EEF1A1P31, HINFP, HDHD3, METTL2A, ZNF835, APOBEC3D, NEK8, RP11-113D6.10, NAALADL2, IFNL3P1, MARCKSL1P2, RP11-324H7.1, LYPD4, MAST4, MIXL1, ZNF302, TMEM145, NCR1,
RBM22P2, AFMID, RNF168, ZBTB8A, ZNF209P, C10orf67, SINHCAFP3, ZNF414, SRGAP1, CADM1, ASPA, DNASE1, ZNF688, CNTLN, MEMO1, ZNF397, RPGRIP1, AC008686.1, RNF150, OSBPL6, KIAA1210, MMACHC, RP11-179A10.2, ZC3H18, RNF24,
RP11-24B13.2, RP1-296G17.3, NEUROD2, GPM6A, RPSAP48, TTPAL, CDK10, RPS9P1, SPINT2, CHST5, MACC1, GOLM2, ARHGEF26, STPG1, WIPF3, AC008132.13, CFAP251, CHMP3, RP11-350G24.2, SPATA17, RP11-154D6.2, APOOL, VDAC1P8, GCM1, MLLT3,
SHOX, RSKR, KLLN, FBXL17, MARVELD2, SMIM22, ARID3A, AVL9, TRIM13, AC005752.10, MORC2, FAM124A, TIMM50, SIX3, HMGN1P14, IBA57, RP1-34L19.1, PIGB, COG7, GFPT1, SNX22, LCMT2, CEP43, TRIM41, UBTFL9,
LIN52, NMNAT1, PIGX, GBP1P1, TNFSF13B, BTBD7P1, KCNJ3, HNRNPA1P54, MORN3, GDPGP1, SLC25A45, NABP1, SCYL3, GPR35, HS3ST1, SLC60A2P1, RNF122, CNR2, RP11-354K4.1, PCNX2, RP11-503N18.5, RP11-628J14.1, RP11-473P24.2, BTN3A2, KCNG4,
CNNM2, CTD-2521M24.4, PHC3, TRIM72, TIMM29, AC073055.2, KCNJ2, KB-1980E6.2, ACVR2A, RASSF6, NPFFR1, MOGAT3, RPS14P4, SLITRK5, SCLY, NUGGC, RP11-820K3.2, ZC2HC1C, RP11-229P13.2, CCNI2, PMPCAP1, MAVS, RP11-346I3.2, ZNHIT1, HEPACAM,
ESPNP, ZNF527, CCR4, USP8, TSLIG1, EMX2, YIPF4, AC073065.3, NDUFV3, SLC25A48, LPIN3, NIFKP4, ARHGEF10, BCDIN3D, MED19, NOVA2, C1orf167, FOXP1, PIAS2, DNMT3A, RP11-111M22.2, ZNF26, PDGFA, COMMD4, CA5A,
ONECUT3, CICP27, PPARA, PDE6B, CTD-2299E8.1, MYO3B, DCUN1D3, SULT1A1, KCNJ15, FADS3, SLC2A4, MARVELD3, RP11-1094M14.7, PAQR7, CTD-2062F14.2, RP11-113I24.1, BAP1, RP11-694O4.1, LIPH, SCAND2P, ATAD3C, DPP6, FAM184B, RP5-928E24.4, RAB12,
GTF2H5, RP11-358L22.2, ZNF99, PCDHGA6, CPEB1, HEATR3, RHD, PPIL6, ME2, TRIML2, ERCC4, LMOD3, RP11-290O12.1, GPR85, PCDHB1, RP11-617J18.1, RIC3, LYRM1, TTC17, SPECC1, GMFB, FAM107A, NEUROD1, CIBAR1P2, ZNG1E,
PLEKHA3, ASB15, CEP41, GSTZ1, NUCLEOLINP1, Z97634.3, NTNG1, SPATA4, CMB9-22P13.1, MTHFD2P1, EI24, RP11-43P5.1, KCTD19, EFCAB11, NMD3, TRPM4, FKBP9P1, RP11-93O17.2, PGBD4, RP4-569D19.5, CDC5L, NOG, ZNF891, U2AF1L4, FEM1A,
ETF1P2, EML6, IRF2BPL, MMAB, H4C15, NEGR1, AFG2A, FGF8, ITPRIPL1, RAD52, CDKL1, MIX23, COA8, LRRC69, CHST12, COMP, SCIN, RPL32P3, SLITRK2, PCDHA5, ALG14, HSPA4, LYRM4, TBC1D7, CACNA1A,
MYO10, TRABD2A, MARCHF6, FOXD2, RILPL1, DRD1, GPLD1, SUZ12P1, PRSS27, AC016712.1, RGS16, MRPS23, ARIH1, RP11-10O17.1, VRK3, TTC28, BMPR1B, RP11-484L7.1, PLAG1, GTF2IP13, RP11-334E6.2, ZNG1C, USP27X, ZSWIM1

Gene list: BPNT1 human tf ARCHS4 coexpression
